Organism: Homo sapiens
Source: Enrichr library Jensen TISSUES
Set type: genes or proteins expressed in a tissue or cell type
Resource: http://tissues.jensenlab.org/

Genes (98):
CALCA, CD38, PTPRC, RUNX1, TFRC, TET2, CR1, CD33, KIT, CTPS1, DKC1, MME, CD5, NCAM1, CD40LG, IL6, CD34, PPARG, SPARC, ENG, CD7, SMUG1, KITLG, ANPEP, HBB,
ABL1, IL3, ACP5, CSF1, IBSP, CD6, IL1A, FUT4, GYPA, TF, BGLAP, TGFB1, FCGR3A, PIGA, HLA-A, FGF2, BMP2, TERC, ITGAM, IL2, NPM1, EPO, RARS1, ITGB3, TNFSF11,
GATA1, CXCR4, THY1, CSF2, IL1B, FXYD5, IFNA1, SPP1, THPO, IGF1, DNTT, CD19, MPL, PTH, CD52, CD2, B2M, PSMA7, CD22, ITGA2B, TNF, RPS5, CD8A, HLA-DRB1, RGMA,
TNFRSF11B, CD4, SDC1, IL7, CD79A, HLA-B, SPTA1, RPS27A, ALB, CXCL12, CSF3, RUNX2, JAK2, CCL3, SP7, VEGFA, CD44, FLT3, H2BC21, HLA-DPB1, IL11, HLA-C, ITGA4

Gene set: Marrow
